# metachromatic leukodystrophy

Organism: Mus musculus
Source: Rat Genome Database disease ontology annotations
Evidence codes: IAGP association of genotype and phenotype; ISO sequence orthology

A sphingolipidosis characterized by the accumulation of sulfatides in cells, especially the myelin producing cells of the nervous system.

Genes annotated directly (8):
- Arsa (arylsulfatase A): IAGP from MouseDO; ISO from CTD; ISO from OMIM; 4 more
- G6pdx (glucose-6-phosphate dehydrogenase X-linked): ISO from ClinVar PMID:10502785
- Gfap (glial fibrillary acidic protein): ISO from ClinVar PMID:25741868
- Hcfc1 (host cell factor C1): ISO from ClinVar PMID:25741868
- Mal (myelin and lymphocyte protein, T cell differentiation protein): ISO PMID:15193296
- Psap (prosaposin): IAGP from MouseDO; ISO from ClinVar PMID:10196694
- Pycr2 (pyrroline-5-carboxylate reductase family, member 2): ISO from ClinVar PMID:25741868
- Yars1 (tyrosyl-tRNA synthetase 1): ISO from ClinVar PMID:25741868

Further genes annotated to more specific terms (1):
- Cdh23 (cadherin related 23 (otocadherin))

Identifier: DOID:10581
Synonyms: ARSA deficiency; arylsulfatase A deficiency; Arylsulfatase A Deficiency Disease; Cerebral sclerosis, Diffuse, Metachromatic Form; cerebroside sulfatase deficiency; Cerebroside Sulphatase Deficiency Disease
Parent terms: is a sphingolipidosis; is a Sulfatidosis; is a Hereditary Central Nervous System Demyelinating Diseases
Child terms with annotated genes: combined saposin deficiency (2); Metachromatic Leukodystrophy due to Saposin B Deficiency (1)
